Organism: Arabidopsis thaliana
Source: Gene Ontology annotations
Aspect: biological process
Evidence codes: IBA biological aspect of ancestor; IDA direct assay; IEA electronic annotation; TAS traceable author statement

Genes annotated directly (9):
- NAD-ME2 (NAD-dependent malic enzyme 2): acts upstream of or within, IDA PMID:18223148 | involved in, IEA
- AT5G12040 (Nitrilase/cyanide hydratase and apolipoprotein N-acyltransferase family protein): involved in, IDA PMID:24461228
- NADP-ME1 (NADP-malic enzyme 1): acts upstream of or within, IDA PMID:16113210 | involved in, IEA
- FUM2 (FUMARASE 2): involved in, IDA PMID:29688630; IBA; IEA
- NADP-ME3 (NADP-malic enzyme 3): acts upstream of or within, IDA PMID:16113210 | involved in, IEA
- NADP-ME4 (NADP-malic enzyme 4): acts upstream of or within, IDA PMID:16113210; TAS PMID:16113210 | involved in, IEA
- NADP-ME2 (NADP-malic enzyme 2): acts upstream of or within, IDA PMID:16113210; TAS PMID:16113210 | involved in, IEA
- FUM1 (fumarase 1): involved in, IDA PMID:29688630; IBA; IEA
- NAD-ME1 (NAD-dependent malic enzyme 1): acts upstream of or within, IDA PMID:18223148 | involved in, IEA

Genes annotated directly: involved in, IEA; IBA (4):
- AT5G58330
- c-NAD-MDH3
- c-NAD-MDH2
- c-NAD-MDH1

Genes annotated directly: involved in, IEA (5):
- mMDH1
- MDH
- PMDH2 (peroxisomal NAD-malate dehydrogenase 2)
- PMDH1 (peroxisomal NAD-malate dehydrogenase 1)
- mMDH2

GO term: malate metabolic process
The chemical reactions and pathways involving malate, the anion of hydroxybutanedioic acid, a chiral hydroxydicarboxylic acid. The (+) enantiomer is an important intermediate in metabolism as a component of both the TCA cycle and the glyoxylate cycle.
Identifier: GO:0006108
Synonyms: malate metabolism
Parent terms: is a dicarboxylic acid metabolic process
